# determination of ventral identity (GO:0048264)

Organism: Homo sapiens
Source: miEAA, GO Annotations indirect mature

microRNAs (25):
hsa-miR-202-3p, hsa-miR-7856-5p, hsa-miR-4460, hsa-miR-6718-5p, hsa-miR-513b-5p, hsa-let-7a-5p, hsa-miR-1304-3p, hsa-let-7b-5p, hsa-miR-657, hsa-miR-6510-5p, hsa-miR-6828-5p, hsa-miR-3665, hsa-miR-3121-3p, hsa-miR-4433b-3p, hsa-miR-140-5p, hsa-miR-329-5p, hsa-let-7c-5p, hsa-miR-203b-5p, hsa-miR-6760-3p, hsa-miR-4477b, hsa-miR-5197-3p, hsa-miR-6755-5p, hsa-miR-6755-3p, hsa-miR-92a-3p, hsa-miR-1208
